# negative regulation of cellular response to transforming growth factor beta stimulus

Organism: Rattus norvegicus
Source: Gene Ontology annotations
Aspect: biological process
Evidence codes: IMP mutant phenotype; ISO sequence orthology; ISS sequence or structural similarity

Any process that stops, prevents or reduces the frequency, rate or extent of cellular response to transforming growth factor beta stimulus.

Genes annotated directly (2):
- Dlx1 (distal-less homeobox 1): involved in, ISS; ISO
- Cflar (CASP8 and FADD-like apoptosis regulator): involved in, IMP PMID:18314484

Genes annotated directly: involved in, ISO (14):
Il4, Mir145, Mir18a, Mir19a, Mir19b1, Mir19b2, Mir204, Mir295-1, Mir295-2, Mir29b-3, Mir29b1, Mir29b2, Mirlet7b, Pparg

Identifier: GO:1903845
Synonyms: down regulation of cellular response to TGF-beta stimulus; down regulation of cellular response to TGFbeta stimulus; down regulation of cellular response to transforming growth factor beta stimulus; down-regulation of cellular response to TGF-beta stimulus; down-regulation of cellular response to TGFbeta stimulus; down-regulation of cellular response to transforming growth factor beta stimulus
Parent terms: is a negative regulation of cellular response to growth factor stimulus; is a regulation of cellular response to transforming growth factor beta stimulus
Regulates: negatively regulates cellular response to transforming growth factor beta stimulus
